Gene set: MP_THYROID_GLAND_HYPERPLASIA
Species: Mus musculus
Database: MSigDB 2026.2.Mm, Mammalian Phenotype Ontology
Description: increase in the number of normal cells in normal arrangement in the thyroid gland, typically resulting in increased size
Exact source: MP:0003498

Members (5):
- Ccdc6 (coiled-coil domain containing 6)
- Duox2 (dual oxidase 2)
- Men1 (multiple endocrine neoplasia 1)
- Ret (ret proto-oncogene)
- Thrb (thyroid hormone receptor beta)
